# formate assimilation into 5,10-methylenetetrahydrofolate

Organism: Saccharomyces cerevisiae
Source: YeastCyc, ConsensusPathDB

Genes (2):
MIS1 ADE3
